GON4L (Homo sapiens): relations recorded in curated interaction databases

GON4L interacts with ASB3 (IntAct/BioGRID) [PMID 28514442, 33961781]; CRAMP1 (IntAct/BioGRID) [PMID 28514442, 33961781]; DDA1 (BioGRID) [PMID 37689310]; DHX16 (BioGRID) [PMID 22939629]; ESR1 (IntAct/BioGRID) [PMID 31527615]; ESR2 (BioGRID) [PMID 29509190]; H2AC11 (BioGRID) [PMID 33961781]; H2AC13 (BioGRID) [PMID 33961781]; H2AC15 (BioGRID) [PMID 33961781]; H2AC16 (BioGRID) [PMID 33961781]; H2AC17 (BioGRID) [PMID 33961781]; H2AC18 (BioGRID) [PMID 33961781]; H2AC19 (BioGRID) [PMID 33961781]; H2AC20 (BioGRID) [PMID 33961781]; H2AC4 (BioGRID) [PMID 27248496, 33961781]; H2AC8 (BioGRID) [PMID 27248496, 33961781]; H2AJ (BioGRID) [PMID 33961781]; H2AX (IntAct/BioGRID) [PMID 24981860, 28242625, 28514442, 33961781]; H2BC1 (IntAct/BioGRID) [PMID 26186194, 28514442, 33961781]; H2BC10 (IntAct/BioGRID) [PMID 25281560, 33961781]; H2BC26 (BioGRID) [PMID 33961781]; H2BC3 (BioGRID) [PMID 27248496]; H2BC4 (IntAct/BioGRID) [PMID 25281560, 33961781]; H2BC6 (IntAct/BioGRID) [PMID 25281560, 33961781]; H2BC7 (IntAct/BioGRID) [PMID 25281560, 33961781].
GON4L interacts with H2BC8 (IntAct/BioGRID) [PMID 25281560, 33961781]; HMG20A (BioGRID) [PMID 24981860]; ILF3 (BioGRID) [PMID 35271311]; ITGB5 (IntAct/BioGRID) [PMID 23414517]; KLF16 (IntAct/BioGRID) [PMID 35140242]; KLF9 (IntAct/BioGRID) [PMID 35140242]; MIER1 (BioGRID) [PMID 24981860]; MRPL39 (BioGRID) [PMID 24981860]; NDN (IntAct/BioGRID) [PMID 32529326]; NFYC (IntAct/BioGRID) [PMID 35140242]; NUP43 (BioGRID) [PMID 37689310]; PHF14 (BioGRID) [PMID 24981860]; PNKD (IntAct/BioGRID) [PMID 26186194, 28514442]; PPM1G (BioGRID) [PMID 24981860]; SAMHD1 (BioGRID) [PMID 31797533]; SNRNP40 (BioGRID) [PMID 37689310]; SS18L2 (IntAct/BioGRID) [PMID 33961781, 35016035]; TRIM25 (BioGRID) [PMID 29117863]; USP7 (BioGRID) [PMID 36243803]; VIRMA (BioGRID) [PMID 29507755].